Gene list: Overriding Aorta
Species: Homo sapiens
Database: Enrichr library GeDiPNet 2023
Set type: genes associated with a disease
Resource: http://gedipnet.bicnirrh.res.in/

Genes (14):
NEK9 GTF2IRD1 HCCS TBL2 GTF2I FGFR2 BAZ1B NDUFB11 ELN LIMK1 COX7B TGDS CLIP2 RFC2
